# chylomicron retention disease

Organism: Mus musculus
Source: Alliance of Genome Resources disease annotations
Evidence codes: IEA electronic annotation; TAS traceable author statement

A lipid metabolism disorder characterized by malnutrition, failure to thrive, growth failure, vitamin E deficiency and the absence of chylomicrons and apolipoprotein B48 post-prandially. It has an autosomal recessive inheritance pattern and has material basis in mutations in the SAR1B gene on chromosome 5q31.1.

Associated genes (3):
- Pitpna (phosphatidylinositol transfer protein, alpha): implicated, TAS (Pitpna<Gt(OST1152)Lex>) PMID:12788952; TAS (Pitpna<tm1Vab>) PMID:12788952
- Sar1a (secretion associated Ras related GTPase 1A): implicated via orthology, IEA based on SAR1 (Sce)
- Sar1b (secretion associated Ras related GTPase 1B): implicated, TAS (Sar1b<em1Emle>) PMID:33964306; TAS (Sar1b<em2Emle>) PMID:33964306 | implicated via orthology, IEA based on SAR1 (Sce), SAR1B (Hsa), sar1b (Dre)

Identifier: DOID:0060357
Synonyms: ANDD; Anderson disease; Anderson syndrome; CMRD; hypobetalipoproteinemia with accumulation of apolipoprotein B-like protein in intestinal cells; lipid transport defect of intestine
Parent terms: is a hypobetalipoproteinemia; is a Malabsorption Syndromes
